Organism: Homo sapiens
Source: Probes & Drugs

Targets (4):
- ABCB11 (ATP binding cassette subfamily B member 11): cellular pActivity 4.96
- AMPC: biochemical pActivity 5.7
- GPBAR1 (G protein-coupled bile acid receptor 1): cellular pActivity 4.87
- KMT2A (lysine methyltransferase 2A): biochemical pActivity 4.3

Compound: GLYCOCHOLIC ACID
